Senior-Loken syndrome 6
Rattus norvegicus, Rat Genome Database disease ontology annotations

A Senior-Loken syndrome characterized by the association of nephronophthisis resulting in end-stage renal disease in the second decade of life with retinal degeneration that has material basis in homozygous mutation in the NPHP6 gene on chromosome 12q21.

Identifier: DOID:0061280
Synonyms: SLSN6
Parent terms: is a Senior-Loken syndrome
Evidence codes: ISO sequence orthology

Genes annotated directly (2):
- Cep290 (centrosomal protein 290): ISO from CTD; ISO from OMIM; ISO from ClinVar PMID:16199547
- Ddhd2 (DDHD domain containing 2): ISO from ClinVar PMID:25741868
